# Hivep3

Organism: Mus musculus
Source: miEAA, miRTarBase mature

microRNAs (6):
- mmu-miR-329-3p
- mmu-miR-362-3p
- mmu-miR-466f-3p
- mmu-miR-466i-3p
- mmu-miR-467f
- mmu-miR-669f-3p
